Organism: Homo sapiens
Source: Enrichr library ARCHS4 Cell-lines
Set type: genes most highly and specifically expressed in a cell line or tissue across uniformly processed public RNA-seq samples
Resource: http://amp.pharm.mssm.edu/archs4

Genes (2394):
PGM5P4, HLA-DMA, ARRDC4, NLGN1, PHB1P5, DMRTC1B, PGBD5, SLCO5A1, ITGB8, OR52K3P, SCN3A, OR7E14P, NME5, MAPK10, PRR36, HLA-DRB5, TGFB2, HS3ST1, DDO, NFIX, TIMP4, PFN1P10, CDC50A, OR7E7P, AK8,
ENPP7P9, MYOF, PYY2, PHYHIPL, MTND4P9, WFDC10A, CRNN, DNAAF19, SVEP1, GREM1, CALB1, SP3, VEGFD, ELAVL2, DOK5, TMEM26, TMA16P2, RDX, CXADRP2, ZNF827, AP2M1, RAD23BP1, ADI1, PITPNM1, PILRA,
ABCD2, MAN1C1, COL6A2, CUBN, CAMK2N2, RPS27P25, PRICKLE2, FUT9, EIF1P3, EFHC2, ADGRL3, HS3ST5, FEZ1, DTX3L, MCF2, PLAAT4, HLA-DQA2, CEND1, SEPTIN5, UBE2H, ADGRF5P2, PDZD4, EQTN, KIRREL2, CDADC1,
FBLL1, SNX3, KLHL20, TMEM43, NRIP3, ITGBL1, COL4A3, KCTD1, TLR3, HNRNPLP2, PLEKHA3P1, OR10AB1P, PLPPR5, DPP6, PPIAP31, MMP16, LRRC55, OGDHL, TCEAL3, PHF21B, CDK7P1, LYPD1, SNRPCP3, SCN2A, HNRNPCP3,
CHST2, COL4A4, CCZ1, RUNX2, PKIA, GLI2, ANKRD24, DNAAF11, SEL1L2, CNP, DAG1, TMEM218, USP50, PDCL3P4, TSPAN5, MAGEB17, PRDX6, FAM133A, ODAD2P1, LRRTM4, SPRED1, PLAAT2, RPS3AP41, TSHZ3, IFNWP19,
CHST7, ZNF287, NSUN7, GPRC5B, OR7E117P, ABCA5, TRIB2, NCKAP5, RGS6, COL4A6, ROM1, LRCH2, TSPAN11, RHBDL2, ARHGAP36, GSTT2B, MUC3A, CCDC89, FHL1, POU6F1, RNF215, SOCS3, MYCN, CRYAB, TRDMT1,
HNRNPA3P1, FNDC4, CX3CR1, TEKT2, STMN3, ADGRF5P1, TMEM200C, NTN5, CYTH3, GAS2L1, MTND6P4, CLIP4, CMKLR2, GSPT2, NOS2P2, CFAP210, OPCML, PCDHGA9, YWHAG, MARCHF4, FAM187A, PPP1CB, SIGLEC1, RBM20, PNPT1P1,
PCDHB10, NPIPB1P, NAPEPLD, EDIL3, DIP2C, P2RX6P, NMNAT2, SUCLA2P1, COL4A5, PKHD1L1, ILDR2, DGKI, SP9, FYN, COL4A1, P3H2, MUC20P1, CIITA, GANAB, TTBK1, DENND10P1, CCDC160, ODAD2, CTXN2, SLC16A1,
FOXG1, SLC2A12, S100Z, CBX3P7, KLK14, DUX4L50, TSHR, ACKR1, ENPP7P1, AMD1P1, ZNF521, GOLGA6D, ZNF355P, CCKAR, TTPA, DLX6, UPK3BP1, TMEM215, ERLEC1P1, FAM131A, SPACA5, SYT4, SERPINI2, MCUB, GAPDHP63,
CNTNAP3P5, CMTM8, OR13J1, RPSAP11, MBOAT1, ZNF532, MAGED4, MT3, ABCB11, SLC16A2, ENHO, PPIAP16, ABHD4, VCAM1, ABHD17AP6, SINHCAFP1, CYP4F24P, PPM1E, CCNA1, SLC9A2, KCNJ3, SEMA5A, NOX4, NUAK2, MSTN,
FBXO7, PSPH, CHL1, TCF4, ZNF385D, C1R, SH3RF3, NXT2, AKAP6, MRPS6, SLC44A5, HOXB3, TSPAN12, TRPC3, SOX21, SETP3, MYLK4, TCEAL5, FAM32BP, CNTNAP3P1, GGT4P, ASAP3, CPSF4L, SPARCL1, FAM78B,
TRAM1L1, GNAI1, SNURF, SLC25A52, GABRR1, IQCE, EGF, KRT4, DCT, MAP1B, BORCS7-ASMT, EGFEM1P, ZNF285BP, MTCO1P15, STK32A, SMG7, IRAK1BP1, AMOT, DRD2, APBB1, THY1, PPIAP19, DLGAP1, RPL23AP6, DDR2,
CALCRL, CYTL1, QKI, RTL5, CACFD1, NOP56P1, KIRREL3, AP2B1, AHRR, TUBB2BP1, TNRC18P3, ALLC, MRFAP1, THAP12P2, UBQLN4, HNRNPKP2, LHCGR, MUC1, NACAD, RAB41, TRIM2, ERICH3, SLC39A12, GFPT2, RPSAP33,
HHIPL1, WLS, PRSS55, TMPRSS5, SUSD4, KLHL32, DIRAS3, SEZ6, HLA-DRA, RGS8, RFX4, RTN3, LRRC74BNL, ARF4P1, TPT1P4, TMTC4, TP53AIP1, SLC44A3-AS1, KATNAL2, TMEM169, FAM124A, GBP2, VMAC, BATF3, CHGB,
MRPL30P1, GDPD2, RUNDC3A, TRIM74, SLC10A2, SLFN11, KIAA1549, UBQLN4P1, SFRP4, FAM149A, CNKSR2, CTXND1, SLC4A11, TMEM131, UBE2QL1, HYDIN2, CD247, JAM3, NOP56P3, TGOLN2, GPR75-ASB3, POU3F3, SLC6A6, FTH1P23, CAV1,
SEPTIN7P9, GXYLT1P5, CD177P1, EDNRB, HAND2, PAPPA2, SH3BP4, SLC22A17, ATP6V1G2, RPL23AP68, TIPE3, PLXND1, KIFAP3, CFI, NUDT11, TTYH1, CACNG7, TPSG1, MTX1LP, KIAA0408, NLRP3, TTLL7, CHST14, EFHD1, MSI1,
FEZF1, MMP21, PDE4DIPP1, RPS15AP38, TPBG, H2AB3, BMPR2, SYPL2, PTPRZ1, TWIST1, TBX20, SP8, PRPH, GJA1, TM4SF18, PARP4P1, F13A1, NTN1, SELE, TMSB4X, TSLP, ADAMTS16, CDK14, ARNT2, TMEM255A,
GTF2IRD2P1, TWIST2, SAMD9, ARMC3, CACNA2D3, IL1RAPL2, ABHD12B, WDR17, ACSS3, WIPI1, RPS6KA2, LAMB2, OVCH1, RSPH14, KIAA1958, MARCKS, ADAM12, ABCA8, EIF4A1P4, GOT2P2, PSMC1P2, PTHLH, KRT8P26, ARHGAP33, ELMOD1,
HRCT1, ANKRD20A7P, MT-ND1, RHBDD2, CFL1P2, TLE4, SHISA4, SYDE1, OLFM4, GPS2P1, LTO1P1, ACTN4P1, FTH1P11, AP1S2, SLC25A31, PABIR2, BRD3OS, SPMIP6, IFNWP2, ARHGAP20, DNALI1, HPCA, CSTPP1, THBS4, SVIL2P,
GALNT17, CASQ1, GRIK2, HLA-DOA, ZNF502, PLAAT3, HMGB3P7, POPDC1, YWHAQ, RASA4DP, CLK2P1, DCAKD, VPREB3, CALY, FAM86B2, KCND2, ESRRG, MGAT5B, SLC10A4, MIR1915HG, MORF4, SEMA3A, PPFIA2, LINC00265-2P, BNIP3P17,
ABLIM1, SPRY3, RPS7P4, HSPA8P4, PITX2, RCN2, DHH, MAPK1, TBC1D21, ROPN1L, LY6H, FIGN, CYRIA, EIF2S2P4, NDUFAF4P3, SERPINB6, IFT172, NR2F2, BOC, LRRN1, ADAMTS10, KLKB1, ADGRB3, MTCL3, KCNH4,
SAMD9L, TMTC1, HIGD1AP8, EFR3B, RPL9P18, SYP, FSD1, MALT1, SEPTIN7P3, PIANP, NEUROG2, DLL1, ARMCX2, HTR1F, TFPI2, PPIAP3, PREPL, ALAD, MTRNR2L3, KCNK12, SMPD1, NRAP, ADAMTS15, STK32B, SNX5P1,
CASTOR1, RPL9P29, ERMN, IGFN1, FSTL1, RIT2, ZBTB20, APBA2, EIF2AK3, DRICH1, TENM1, PRR18, UNC119B, NES, NSMF, CACNG1, AASS, RPA1, EFNB3, SLC27A1, SCN4B, RNF2P1, KCNJ6, LRRC53, ITGAV,
GCSHP4, EMC10, SNX19P3, DNAI7, DCLK1, MLC1, EML1, LRP1B, RASSF9, DYNC1I1, CA8, CARD16, OXGR1, CELF3, MTND2P21, ABHD8, SLC9C2, GLIPR1L1, TTLL9, MAEL, TMEM106B, RFTN2, CD101, GGT2P, EIF4A1P9,
PRSS35, TSNAXIP1, RPS6KA6, BPIFC, HOXD9, TRIM16, HTR1D, RPSAP41, DUSP18, HERC2P2, IGSF3, SYNPR, PNMA2, TUBB2A, IL1RAP, GGTLC5P, RNF182, ZNF853, ADCY2, ITGB3, ARX, NPAS3, ZDHHC15, CYS1, PLTP,
LRRC27, EGR2, EBF1, CFAP126, SLC4A10, CA15P2, ZNF862, PLA2G4A, SKAP1, IVNS1ABP, MBD3, C1QTNF6, GOLGA7B, NUMBL, CHST10, TPRG1, STMN2, PFN1P11, TMEM256-PLSCR3, EPHB1, SLC47A1, SLC25A5P3, STARD6, ABCC6P1, PCDH17,
VWA5B2, OLFML2A, NOS1AP, SCN9A, GPX7, CCDC178, IDS, CCNG2P1, CDON, IFT57, CYBRD1, DPYSL2, SGCE, IZUMO4, PPP1R21, PDE3A, LRRTM1, NDST3, TMEM221, CCL2, PA2G4P1, RPL7P22, KCND1, CALB2, ACR,
EZR, POU4F3, KCNK1, PLCXD3, SEC14L2, PSME2P2, SNX7, BMP6, PTPN9, FKBP4P2, CDK3, ALDH3A1, OCM, CTRB2, LDOC1, PARP4P2, RBM7, BGN, BICD1, FKBP1B, VWA3B, PNMA8B, SLCO3A1, CLCN4, CD302,
LPA, TMEFF2, CCDC81, SLC25A5P1, DNER, CCT7P2, VWA5A, RPL7P35, SULF2, PCDHB12, DRC1, FMNL2, CARMIL3, MGAM, GRK3, MTA3, HGFAC, GLDC, PSAP, CELSR2, HOXB9, MAGEB6, SERINC1, MYOCD, FTH1P4,
SLAIN1, SLC9A9, GSX2, COL21A1, EN1, API5P1, PYY, ARL14EPL, FRMD5, RTN3P1, RPL23AP81, DENND2B, CCDC157, MYH7, DDX11L10, SYNE1, TMEM67, MRGPRF, RAMP2, RPL39P5, SOCS5, VSTM2A, GTF2I, BACE1, PZP,
C9orf72, RPL21P131, EVA1C, STK36, GBP7, ARMC2, SYS1-DBNDD2, MYO5BP1, TBC1D19, HTRA1, MARK1, NETO2, AKT3, ASS1P12, BSN, SPRY2, HOXD3, RNF112, MRPS36P4, FTH1P5, ECM1P1, HS6ST1, TNFRSF19, KCNT2, SPCS2P1,
RGL1, APLP2, ST8SIA4, SLC35F6, HNRNPKP3, NHS, RORB, ECM2, PLCB2, RIN1, PSPHP1, ERI1, SRSF8, FAM229B, RPSAP53, VWA3A, NPDC1, CA3, ZNF658, PCSK1N, HCN2, GJA1P1, MAGEC3, ADAMTS19, ASNSP3,
TEX29, PRR15, TACR1, MAP1LC3A, PKD1L1, ARSF, TMEM175, CNGA3, HLA-DPA1, STON1, SLC35E4, SUMO1P2, RPL7L1P11, GOLGA6B, VMO1, TMEM163, LEFTY1, TIMP2, HDAC4, PCDHB9, ADGRL2, MTMR11, B4GALT5, BEX1, TMEM231,
HNRNPCP7, FANCC, COLGALT1, VANGL2, HOXB8, FMN2, MAGED4B, CLEC18B, FOXE1, ITGB4, EFCC1, ARID5B, SST, TKTL2, SEZ6L2, SPTSSB, GRIA3, OCIAD2, PGM5, ANKRD6, CSRNP3, SEL1L3, CHSY3, EPHA5, HNRNPA2B1,
ANKRD16, GTF2IRD2, EEF1DP4, FBLN7, EFHC1, TCERG1L, MTCYBP16, SPIN4, CAMK2D, TXNDC2, PCDHB7, GRIN2B, GTF2IRD1P1, SPDYE17, PNMA1, CASTOR3P, DNMBP, GHRHR, MAPK7, PGAP1, CDH2, SCRG1, RPS7P14, ACVR2A, FGF12,
NAP1L1P1, ANK1, LZTS1, H3P4, LARGE1, NRCAM, CDHR3, UBQLNL, UNC13A, ADRA1D, TNXA, SRPK2P1, CRMP1, CAVIN1, SNN, PLSCR4, CD59, SPACA9, ABI2, IMPG1, OR7E87P, ID3, MAPK8IP2, STAT3, TPPP3,
ZNF770, ASPNAT, NPHP1, PDPR, NR4A3, RBMS3, GEM, DBX2, GCSHP2, LIMS2, SELL, TMX2-CTNND1, MAGEE2, MSRA, MTCO3P13, OSMR, MANEA, ZBBX, PTCH1, DCLK2, NPY2R, TUBAP2, HSD11B1L, ST6GALNAC5, OR13E1P,
CACNB4, ARHGAP42P2, WNT9A, IQSEC3P1, ITIH4, VAMP5, DST, MTND1P22, SLC31A1P1, TOM1L2, PCDHB5, PRRX2, MAP4, CSF1, COL13A1, SGK1, DRC3, VWC2, PLD5, GOLM2, NHSL1, HOXB5, CIMAP3, NPIPB9, HOXB6,
CNTNAP3P2, USP11, NRXN3, VAX2, NHERF1, MN1, CRB2, MSC, IRS2, SLC25A18, EYA4, LHX9, BCHE, FRY, LRRIQ1, FAM171B, CFAP52, FAM170A, EI24P4, GSAP, MAP3K19, BAK1P2, ZDHHC8BP, LAMB4, ASPN,
CTNNA2, MTMR3, NUDT4, FAM181A, IFI16, CLEC2B, GGTLC3, NKAIN2, RPS4XP11, A2M, TMEM178B, MYL9, PRCP, FGFR1, RHOQ, RNASEH1P2, DNAH7, CHN1, GLI3, PLPPR4, YWHAZ, KIF5A, ACOX1, MTATP6P27, MTCO1P53,
LRRK1, CTNNA1P1, HLA-DRB2, CNRIP1, SLC9A3P3, ACTBP9, KRTAP5-10, TMIE, ARHGEF4, GAPDHP66, STAC, TCIM, SMO, KCTD21, VSTM2L, SYNC, POU4F2, TNFSF4, CREB5, PCDHGA4, NDN, KLHL29, FSCN1P1, TMEM47, CADM4,
MDH1B, NRXN1, NADK2, NXPH1, ABCC3, SLC1A3, HMGB3P24, GPR176, TRIM47, USP32P3, RSU1P1, PSAT1P3, TEK, PRRX1, ZDHHC14, DPYD, PRKCA, KCNA4, DNAI4, GFAP, LOXL3, GAST, DPY19L1, ODAD3, BST1,
FRMD4B, LAMA4, NTAN1P3, PHYHIP, ANKFN1, MAGI2, KCND3, KCNE2, SYT1, PROKR1, RPS24P14, MAP3K13, LYRM2, NMBR, HHLA1, ATF4P2, ANKRD7, ANAPC2, XPO6P1, NLGN4X, DNM1P28, UOX, SCHIP1, OR7E33P, SGCD,
PI15, GRIN2C, WIPF1, RARB, CGB1, SPAG16, CFAP77, SNRPN, MAP6, DPYSL5, BNC2, NEXMIF, FGFBP2, CNIH3, LGI3, PIGS, LYPD6, DPY19L2P1, CERS3, GTF2IRD2B, PTN, CYP39A1, RGMA, TUBB3P1, ANK2,
ERAS, GAD2, NR0B1, SUMO2P7, CD74, NCOA1, HFE, CLU, LIN7A, TDO2, CYP26A1, IFT22, COL5A2, RBBP4P3, AKIRIN2, CELF6, ABCA13, SDHDP6, CRHBP, HNRNPKP1, KCNK2, FABP7, CBX1P2, LRFN3, BUD13P1,
GARIN1B, NOS2P3, PTGES3P4, PID1, SALL3, LRRTM3, CNTN4, SLC4A8, ALDH3A2, FBXL7, GOLIM4, DNAI1, RCAN2, NALCN, HNRNPA1P71, GOLM1, PRUNE1P1, URGCP-MRPS24, PLS3, TRIM26BP, KIDINS220, KCNIP4, CCDC191, PPP1R3F, EPHX1,
VN1R83P, DPY19L1P2, MARCO, TUBB3, GPIHBP1, CHRM3, DHX40, RPL7L1P1, TIGD3, THA1P, NFIC, RND2, PLCD3, THRA, ATP5F1AP10, ABAT, VLDLR, LGALS7B, MKRN4P, TRIL, EIF4A2P3, DLX2, GBP1, ENKUR, CECR2,
TAF6, HLA-DRB6, KLF5, NEK11, HECW1, BEGAIN, SCARA3, NPY1R, TMEM240, HCRT, PLGLB2, NKX2-8, MOXD1, RRM2P3, TICAM2, NEBL, CHN2, ARL4AP2, TIMCCP1, PPIEL, LRRC4, CABP7, NBPF7P, CASP5, LRIG1,
LGR6, ENTREP2, PON2, TMEM191B, SCG5, GJA8, XYLT1, ASPRV1, ASCL1, SCARF2, FAS, B4GALNT3, VEZF1, SOBP, CRISPLD1, PRKXP1, TMEM117, HIP1, MEMO1P1, MEIS3, VIM, APLP1, BSNDP3, SNRPEP2, MTND4P35,
SACS, JAKMIP3, DUX4L34, DPYSL4, NPM1P13, SPATA13, PPP1R42, NKX2-4, LLGL1, EEF1A1P8, BMS1P9, TMOD1, AKAP7, TMEM198, UNC93B1, CHRM4, WFDC13, ANO5, JAKMIP2, NPIPB7, EPHA3, CFAP43, SEPTIN10P1, RTL8B, SPATA45,
CICP8, COL11A1, BCLAF1P1, EXTL3, FBXO36, FBXO10, KATNAL1, LGALS12, GPD1L, INTS4P2, HLA-DMB, SCN1A, NDP, CACNG3, ARSJ, RTN4, TLR4, NCKAP1, MYZAP, FAM135A, MDFIC, FOSL2, CEP57L1P1, FMO7P, TGFB1I1,
SLITRK5, CEMP1, KLHL13, SMIM21, TMEM270, SEPTIN7, NFASC, SORBS2, PNPLA6, KCNMB4, CNN2P1, ANKRD45, FANK1, DLG5, PIR, VKORC1L1, MTND6P22, PCDH20, PRDM13, RNFT1P3, STK24P1, CCNB3, LOXHD1, MYO5BP2, UCHL1,
GRPR, HOXB2, OSBPL6, METRN, GXYLT1P4, SLC1A2, CNR1, TECPR1, EVA1A, OR2AE1, GRIA4, TDRD6, KCNH7, MAP2K6, ENPP7P6, DACH1, SOD1P1, AGBL1, SNAI1P1, ZNF428, PRDX1P1, TMSB4Y, DLG2, ZNF462, PCDHB15,
HMGCLL1, LMO3, HORMAD2, NR2E1, RAB36, FOXN3P1, SUMO2P15, GGT8P, ANO4, JAM2, C1QTNF5, PRUNE2, CCDC74A, MLLT1, ZFAND5, NFIB, PYGO1, RPL23AP21, FAM90A25P, STK17A, RAB4B-EGLN2, RHOXF1, ATOH1, CTBP2P8, RASGRP3,
SLC10A6, CNTNAP3, CHRNB2, STAT5B, DPYSL3, CLIC5, SOX30, RAB33A, C1QTNF9B, VPS26B, KCNH3, PAFAH1B2, GNAZ, ATG9A, TYRO3, PLCE1, DHX9P1, IL17RD, SH2B2, GLIS1, ITIH5, HLA-DRB8, HLA-K, FKBP9, FCF1P6,
SPRR2F, RPS15AP24, ADAM23, HOXD4, SKOR1, TMEM178A, ADRA1B, DNAH9, ZNF709, SV2A, RBBP4P1, KCNK4, EEF1A1P1, KHDC3L, HNRNPA3P12, PHOX2B, PGRMC1, ALX1, PPM1AP1, RFFL, CRYGN, STAT5A, SRD5A1, LHFPL6, MDGA1,
EIF4A2P1, FGF14, DIRC3, HLA-DPA2, CITED1, RPL31P12, KIF5C, SLC8A1, CACNG5, PDK4, HNRNPCP2, AQP4, CLCN3P1, RDH10, SNRPFP1, MAPK8IP1, DAPK2, GGN, ANKFY1, DKK3, RFPL2, BMS1P15, CATSPERD, SORCS3, DLX5,
GAP43, S1PR1, FUZ, HSD17B14, PCDHGC3, MAML2, LAPTM4A, CTXN1, ODAD4, XPR1, GABARAPL3, ADCYAP1R1, CORO2B, KLHDC8A, ST18, PCGF5, ATL1, NKX6-1, RNF175, SCG2, ATP5PBP5, SMIM17, RPSAP45, CYP4F60P, ELAVL3,
HESX1, HEPHL1, DACT1, NOVA1, ZIC4, PILRB, MTATP6P15, SLITRK3, NKX3-2, GRM5, MTCO3P15, CP, TRIM46, KRT18P17, FAM43B, PCDHB14, GNS, DCHS2, HAPLN4, NGEF, CFAP61, TSHZ1, DCHS1, KSR2, LAP3P2,
CD109, NXPE2, RIC3, MEGF10, LARP6, ZNF804A, ARL6IP1P3, ADGRV1, HNRNPA1P27, F8A3, RSPH1, CEACAMP5, FAM120C, HLA-DRB3, PHB1P4, CPT1C, TSHZ2, TIGD4, ABCA3, GOLGA6A, NPY5R, SPHK2, PFN1P1, FBXW10B, PPIAP13,
VAX1, INTS4P1, RPS10P3, KLHDC9, MTCL1, FZD7, RRAGD, INPP4A, MAOB, SEMA6A, LIMK2, CFAP99, LRRC37A13P, CROT, FTH1P3, GTF2A1L, FGFRL1, FDPSP5, DHX40P1, EPS8, SPCS2P4, DIPK1A, HAS2, EFL1P1, ZNF630,
ADORA1, FSTL5, CFAP184, TAB2, SLC35F1, CDK5R2, CYP2E1, SIAH3, SLC18A3, UST, UBXN4, PLB1, BEND6, ALG1L6P, CBX1P4, MYADML2, BCL2L13, ELMO1, MXRA5Y, HS6ST1P1, GPR162, CBL, DOK7, PACRG, KLHL7,
SEMA5B, HYCC1, HLA-DRB1, SOX13, C13orf42, FRMD3, GRM3, NTRK2, TMSB4XP4, PDZRN4, PEX12, MYO5BP3, LRRN3, RPS4XP13, GPX1P2, GNAI2, FSIP1, GPM6A, POU3F2, MRPS36P1, DUSP15, SLC45A1, STX10, LIF, MAGEB6B,
ANKRD53, PLXNB3, JSRP1, EN2, SLAMF8, UCP3, TIAM2, DLX1, MT1X, CNPY4, RSL24D1P11, RAD51AP2, IGLV1-51, SYT14, TTC3P1, LRP4, SLC25A29, COBLL1, EIF4A1P2, LAYN, CDO1, IFIT2, FAIM2, SLC38A12, LAMP3,
THYN1, DMTF1, SDK1, FOXD4L6, EIF3EP1, MT-CYB, GNG2, TMEM8B, PALLD, PTPN12, NLRP2B, ASMT, RFLNA, SLC18B1, ARL5AP4, GNL2P1, EFTUD2, HOXD12, EIF4A2P4, NAP1L1P3, ZMAT4, NRP1, AMBN, GPR39, ITM2B,
FEZ2, HSD17B3, TOMM20P3, GABRQ, NAP1L3, HSPA8P11, MRAP2, COLGALT2, HOXD13, CNTN6, HMGB1P20, KCTD9P1, LDHAP2, PKMP4, KCNN3, SERPINB12, LYST, SORL1, AKNAD1, POU4F1, RMDN2, LRATD1, SNAP91, NACC2, GAPDHP73,
SLCO1C1, SNCA, NMNAT1P3, ENPP5, CACNG4, ZFP37, TSPAN3, RIBC1, RFX2, OR7E106P, SRGAP3, LBH, ZNF358, SYN1, ABCB6, SEMA6D, ORAI2, MORN5, JPH1, RPL23AP78, PNMA5, PIAS2, KCNH8, NAMPTP1, CDK2AP1,
MT-TP, ATP5F1AP7, ENDOD1, TAGLN3, PHTF1, FZD1, CA4, GAL3ST4, WDR19, MRC2, GPRASP3, UBE2SP1, VSTM1, SLC8A3, CBX1P1, ZFP3, POGLUT3, SLN, ARHGAP42, PDZRN3, SCN8A, RCN1P2, TENM2, VCAN, PCYT1B,
REC8, ELOVL6, ZNF658B, CGB2, SGSM2, DDR1, ZNF486, ARSD, TUBA1A, SNRPGP2, FMOD, ERICH6, BNIP3P16, ERBB4, GGT3P, TCN2, LSAMP, GLIS2, C1QL1, LRRC24, SPDYE12, SCPEP1, RBM6, GCNT2P1, MAPRE3,
LIPA, FLG, PLEKHB1, TUBA3GP, MXRA7, RPL21P116, TRO, SPIN1, CXXC4, SLC47A2, JPH2, ANXA1, C1QTNF1, DUSP23, CACNG6, GPM6B, FOXJ1, ZNF730, ADAM17, ENO4, CH25H, LRCOL1, TCAP, CFL1P7, GUCY1B1,
PIP5K1B, MXRA5, SLC6A15, AUTS2, DTX3, CAPN5, CDH4, RSL24D1P9, SPEF1, GJC2, PROX1, KCNE5, GNG11, RAB39B, HSPE1P4, ZBTB18, SEPHS1P4, CD99L2, MAP1A, MRPL9P1, CICP17, PTPRD, ABCC6P2, PREX2, FZD3,
SUB1P1, PEX26, SCN3B, TECTA, ALG1L12P, ZFHX4, LRIG3, PCDH18, MYBPHL, ARHGEF6, CCDC188, HOXD8, SLIT2, RBPJP6, FAM168A, TGIF1P1, DNAH10OS, RPS10P28, NDFIP1, LIMK1, ANTXR1, CTNND2, LRRC15, CLIP2, KLF7P1,
EVX2, ARL10, GCNT1P1, EBF4, ALPK2, NR2F1, SFXN5, PRRT2, COL4A2, SIPA1L2, ZNF385B, KHSRPP1, CASP1, PEG10, SPDYA, PDCD5P2, CACNA1H, CPNE4, PLEKHG1, HSPA9P1, AMPH, NEURL3, GPC4, ARL6IP5, FAM20C,
MAP2, INKA2, PELI2, KIAA1614, CHST3, ACTG2, DMRTC1, CFAP206, FGFR2, MEGF8, PRSS23, SLC25A27, GRID2, CHST9, PBX1, PLEKHG4B, GLIPR2, KCTD3, FAM228A, PRAF2, RFPL3S, COLEC12, HLA-DRB4, VWC2L, PTPN13,
ZNF300P1, TSSK1A, ENPP4, RPL21P4, EPDR1, PTGFRN, LGALS3BP, ATF4P1, TNIK, UBBP2, TRIM60P18, ADCY5, PPARGC1A, CA15P1, STON1-GTF2A1L, RPS3AP34, PCLO, SEPTIN2, THSD7B, NOVA2, EIF4A1P5, TRIM9, NKX2-2, TMEM127, CDC25B,
CBX3, NELL2, COPZ2, IRS1, PRICKLE1, CNIH2, NFE2L2, SYT11, VSIG8, MYLKP1, GRM1, FAM81A, CFAP65, SCUBE2, LRRC37A16P, SLFN12, CILP, TOGARAM2, EIF4EP5, PRSS51, P3H4, YPEL1, PTGES3P1, CPA6, ID4,
CHRNA9, SMIM10L2A, CSRP2, FAM218A, RFX3, HS6ST3, NCAN, INSL5, EXTL2, HDAC9, UPF3AP2, SPOCK2, DPP10, NDRG4, TLX2, KCNH1, INO80B-WBP1, WDR49, IDSP1, DNAAF4, C7orf57, ZSWIM2, IFNE, NXPH2, RPL36A-HNRNPH2,
SEPTIN4, RAB40A, NWD1, GNA14, MTUS2, ZDHHC1, GNB2, SLC4A3, TNFSF12, UBE2SP2, COBL, PDCL3P3, PURG, INAFM1, AP3B2, TMOD2, CKB, SUGP2, RFPL3, PPIL6, PDE4DIP, AGPAT4, ZNF890P, SLC6A1, PRKD1,
PHEX, HTR1E, LEFTY2, CNTNAP3B, ZNF157, NGRN, GBE1, LTK, CCDC42, SSX2IP, CPLX1, CCDC184, CEP126, TMC1, MARCHF2, WNT1, SARM1, ELOVL4, MTRNR2L4, CCDC185, MTND4P13, ACHE, SORBS1, EPB41L2, TMEM35A,
MYEF2, SCRN1, MTND4P12, GOLGA2P2Y, EFNB2, CIART, UPP1, DRD3, RANBP3L, HOXD11, ENAH, GINM1, CLIP3, FNDC9, ARR3, RPSAP70, ADD2, DAPL1, HNRNPKP4, DMRT3, IL13RA2, NKAIN3, TPTE2P1, PJVK, WWTR1,
CNTN3, MYO3A, ZNF664, CNN2P8, RAC1P5, LONRF2, CDH13, CCDC146, RAB31, ATP5F1AP2, ASIC2, CDC42EP3, CIMAP1D, SRI, HIGD1B, LIX1L, PIK3R2, ZIC1, TNFRSF1A, ZNF117, GRIA1, RPL13AP17, TRPM8, RPL12P28, TRIM45,
HOXD10, BCL9, LCA5, FAM135B, RHBDL3, TRPM3, ARMCX1, TOR1AIP1, CHODL, MYH10, FAM220CP, PRR5L, PIK3AP1, TRDC, HAS3, CTNNB1, GLULP4, HLA-DQB1, FMO9P, FTH1P7, CASKIN2, ASB12, WNK3, LRRC10B, PARP9,
TENM3, GLIS3, HSFX2, TMEM252, XPOTP1, LRRC49, FAM86HP, TNRC18P2, SLC7A14, FAT3, TMCC2, ANKIB1, ZMYND10, SNX18P24, RPS3AP40, SLC5A3, VGLL4, RAB39A, DLGAP3, ARL4C, CNN3, FOXF1, NEK2P4, GRM7, FUT8,
TMEM151B, CTSO, RAP2A, EXOSC3P1, CUEDC1, PROS2P, SCAMP4, ZNF72BP, B4GAT1, ZNF491, HSPD1P2, RASD1, CDH6, SCRN3, PLEKHA4, TTC29, ST6GALNAC3, NIM1K, GPR173, HYDIN, TNFSF12-TNFSF13, AFF3, ATP5F1AP3, IGFBP5, DGAT2L6,
JAZF1, TMA16P1, ALCAM, TMEM151A, SAXO4, MUC12, BSG, HLA-DPB1, PKMP5, CCT6P2, MFSD6, PARP11, PRKN, HNRNPA3P3, TFAP2B, PPP1R14BP3, TMEM59L, CYCSP45, NOL4, NLGN2, GTF2IP4, HMGB1P26, TUBBP8, GNAQ, GPRASP2,
GPC6, SLC71A2, GPX1P1, DENND2A, DOK6, SOX2, KCNIP1, PSRC1, PDGFRA, SOCS5P3, FRMPD2B, SERPINB8, NUAK1, GOLGA8S, MFAP5, H3-5, MSI2, TMEM158, TMEM108, PDP1, TMEM74, LRRC73, EEF1A1P33, PEA15, RTCB,
NIBAN1, BAALC, FNDC1, TTYH3, CAMKV, TTC23L, ANKS1B, ABHD17AP1, TCTN2, EMP1, ASXL3, CCDC40, LY75-CD302, SYBU, PDGFA, GPR158, PLXNC1, GNG4, KIF3C, GPR37L1, PODXL, GPR161, PGM2L1, SLC26A9, HEG1,
MC4R, PPP2R2B, ANKRD34B, NECTIN1, S100A6, CDK2AP2P2, PRSS12, DMRTA2, PTBP1P, PPIAP32, SLIT3, CADM3, OMP, RAB11B, RIPPLY2, ENPP7P4, GBA1, ARHGAP31, CD44, CCL13, ADORA2A, CEP19, SMAD1, DUX4L46, CCL27,
ARMC10P1, TBX18, EPN2, CACHD1, P4HTM, SCD5, ATRNL1, SNTG1, PIPOX, DCAF13P1, ELAC2, CYP2C8, GUCY2F, GSC, GTF2IP1, SORT1, SNX19P2, CD177, CADPS, LRGUK, CTTNBP2NL, WEE2, PRKCG, PARP14, SUMO1P3,
VSNL1, ANGPTL2, ARHGAP44, SH3GL1, IL17D, SOD3, SPARC, ITGB1BP1, CDCA7L, CCDC181, INSYN2B, BMERB1, GOT2P3, GRID1, GABRR2, PCDH8, BCL3, YWHAZP6, RFTN1, PAX6, GPC1, BRINP1, AK5, FCF1P3, KCNJ8,
SYNDIG1, ELN, SLC12A1, SERTAD4, SALL1, SIPA1L1, CCDC74B, TMEM121B, ATP9A, DSCAML1, IDUA, MT-CO3, DIRAS2, ARHGEF12, LGALS3, CBX3P9, SETBP1, CD99, ACP6, TMSB15A, PTGER4P2, PPIAL4D, SFRP2, SLC26A10P, CNPY1,
OR7E16P, SEPHS1P1, CDK20, AOAH, GOLGA2P3Y, POLRMTP1, PIH1D2, SCG3, TUBBP2, PKMP1, HDAC1P1, TAS2R2, PLXDC2, PDCL3P5, SYCE1L, ADAM22, WNT8B, PTCHD1, ELAPOR2, LRRC14B, AQP1, OR7E22P, CYP4F25P, CCDC177, MAB21L1,
CPEB1, DDX50P2, MMP17, MMRN1, SUN1, KIAA0319, ST8SIA5, NID1, PKMP3, HDX, SOX5, GPSM2, GALNT5, DSC1, OR7E29P, SESN3, ITGA7, GXYLT1P6, PTPRS, SPEG, DUSP8P1, LETM1P2, ATP5F1AP8, LCTL, B3GNT5,
TMEM248, NRG1, RSPH4A, TXLNB, S100A10, CYP2U1, TPST1, LUZP2, PSD2, SH2D7, SULF1, IDO1, ACAD8, GLRB, WFDC6, POU3F4, C1QL4, TBC1D3K, PDGFD, DNM3, MAP9, CACNA2D1, CPSF1P1, MTCO1P42, GALNT13,
SPAG8, LGMNP1, PDE1C, TEX101, PGAM4, WASF1, CPNE2, LY96, HNRNPCP10, CHPF, NAALADL2, GOLGA8M, SLC44A1, ZNF436, MLLT11, GRAMD1B, TRIM36, GUCY1A2, USP41P, RPRM, HMGN2P13, CCND2, GSTT2, PARD6A, TSSK1B,
HSPE1P3, IGSF9B, HAP1, HSPB6, CNTNAP1, ZNF682, ZNF655, ZCCHC18, MTURN, RPS15AP5, XKRX, ENC1, SPOCK1, CRIP2, CCN2, C8orf34, UQCRFS1P2, TMTC2, SNCAIP

Set: KNS42
